Disease: diastolic heart failure
Species: Danio rerio
Database: Alliance of Genome Resources disease annotations
Description: Heart failure caused by abnormal myocardial relaxation during DIASTOLE leading to defective cardiac filling.
Identifier: DOID:9775
Synonyms: Diastolic Heart Failures
Parent terms: is a congestive heart failure
Evidence codes: IEA electronic annotation

Associated genes (2):
- lepr (leptin receptor): implicated via orthology, IEA based on Lepr (Rno)
- ace (angiotensin I converting enzyme (peptidyl-dipeptidase A) 1): implicated via orthology, IEA based on ACE (Hsa)
